Organism: Candida tropicalis MYA-3404
Source: Gene Ontology annotations
Aspect: molecular function
Evidence codes: IEA electronic annotation

Genes annotated directly (1):
- CTRG_01093 (uncharacterized protein): enables, IEA

GO term: urate oxidase activity
Catalysis of the reaction: urate + O2 + H2O = 5-hydroxyisourate + H2O2.
Identifier: GO:0004846
Parent terms: is a oxidoreductase activity, acting on other nitrogenous compounds as donors, oxygen as acceptor
